Kinase: RPS6KA5 (ribosomal protein S6 kinase A5)
Species: Homo sapiens
Database: KEA3, STRING.bind library
Content: physical partners from STRING

Interacting proteins (11):
- CLTA (clathrin light chain A)
- AP2A1 (adaptor related protein complex 2 subunit alpha 1)
- L1CAM (L1 cell adhesion molecule)
- AP2M1 (adaptor related protein complex 2 subunit mu 1)
- RPS6KA4 (ribosomal protein S6 kinase A4)
- MAPK3 (mitogen-activated protein kinase 3)
- SH3GL2 (SH3 domain containing GRB2 like 2, endophilin A1)
- AP2B1 (adaptor related protein complex 2 subunit beta 1)
- CLTC (clathrin heavy chain)
- AP2S1 (adaptor related protein complex 2 subunit sigma 1)
- AP2A2 (adaptor related protein complex 2 subunit alpha 2)
